Organism: Mus musculus
Source: miEAA, miRTarBase mature

microRNAs (7):
mmu-miR-377-3p, mmu-miR-29a-3p, mmu-miR-29b-3p, mmu-miR-29c-3p, mmu-miR-770-5p, mmu-miR-1b-5p, mmu-miR-342-3p

microRNA set: Cisd2
